Organism: Mus musculus
Source: miEAA, miRWalk GO mature

microRNAs (41):
mmu-miR-324-5p, mmu-miR-451a, mmu-miR-137-3p, mmu-miR-17-5p, mmu-miR-136-5p, mmu-miR-541-5p, mmu-miR-449a-5p, mmu-miR-24-3p, mmu-miR-181a-5p, mmu-miR-340-5p, mmu-miR-19b-3p, mmu-miR-22-3p, mmu-miR-425-5p, mmu-miR-96-5p, mmu-miR-324-3p, mmu-miR-326-3p, mmu-let-7b-5p, mmu-miR-297a-5p, mmu-miR-466h-5p, mmu-miR-433-3p, mmu-miR-301b-3p, mmu-miR-7b-5p, mmu-miR-103-3p, mmu-miR-362-5p, mmu-miR-125b-5p,
mmu-miR-9-5p, mmu-miR-135b-5p, mmu-miR-142a-3p, mmu-miR-190a-5p, mmu-miR-149-5p, mmu-miR-30e-5p, mmu-miR-223-3p, mmu-miR-34b-5p, mmu-miR-15a-5p, mmu-miR-101a-3p, mmu-miR-155-5p, mmu-miR-128-3p, mmu-miR-34a-5p, mmu-miR-26a-5p, mmu-miR-758-3p, mmu-miR-124-3p

microRNA set: GO0014069 postsynaptic density
